Organism: Rattus norvegicus
Source: Gene Ontology annotations
Aspect: biological process
Evidence codes: IBA biological aspect of ancestor; IEA electronic annotation; IEP expression pattern; ISO sequence orthology

Genes annotated directly (6):
- Cd86 (CD86 molecule): involved in, IEP PMID:20500684
- Rps6 (ribosomal protein S6): acts upstream of or within, ISO
- Slc11a1 (solute carrier family 11 member 1): acts upstream of or within, ISO
- Slfn2 (schlafen family member 2): involved in, ISO
- Tnfsf18 (TNF superfamily member 18): involved in, IEA; IBA; ISO
- Tp53 (tumor protein p53): acts upstream of or within, ISO

GO term: T cell proliferation involved in immune response
The expansion of a T cell population by cell division as part of an immune response.
Identifier: GO:0002309
Parent terms: is a T cell activation involved in immune response; is a T cell proliferation
